Compound: MONOCTANOIN COMPONENT C
Species: Homo sapiens
Database: Probes & Drugs

Targets (10):
- PRKCA (protein kinase C alpha): biochemical pActivity 5.17
- PRKCE (protein kinase C epsilon): biochemical pActivity 5.0
- PRKCG (protein kinase C gamma): biochemical pActivity 5.0
- PRKCH (protein kinase C eta): biochemical pActivity 7.84
- PRKCQ (protein kinase C theta): biochemical pActivity 5.0
- CDC42BPB (CDC42 binding protein kinase beta): biochemical pActivity 5.16
- PRKCD (protein kinase C delta): biochemical pActivity 5.0
- PRKCZ (protein kinase C zeta): biochemical pActivity 5.0
- PRKCB (protein kinase C beta): biochemical pActivity 5.0
- CDC42BPA (CDC42 binding protein kinase alpha): biochemical pActivity 5.55
